# Orphan transporters

Organism: Homo sapiens
Source: Harmonizome dataset Reactome Pathways 2014
Set type: pathway

Genes (110):
CLCA1, TUBB6, ANO1, ABCD4, CHD9, BEST1, SLC5A4, ANO5, TBCD, PPARA, RARA, NCOA2, TBL1X, LCN15, RXRA, RARG, CERK, SLC5A9, ANO8, TUBB4A, LRPPRC, FABP6, SLC5A1, CYP7A1, CARM1,
MED1, COX7C, COX7B, COX6C, TUBB4B, GABRA2, COX18, ANO3, ANO7, COX4I1, COX6A1, ARV1, TUBB3, NCOA6, COX20, TGS1, SLC5A2, COX7A2L, ARL2, APOD, GABRA6, S100A10, LCN2, LCN9, APOF,
BEST4, SMARCD3, TBL1XR1, COX14, RXRB, SLC10A2, NR1H4, CRABP2, CLCA3P, CYCS, COX8A, ARHGEF9, TUBB1, CLCA2, COX5A, RARB, PLAT, TACO1, RXRG, COX5B, TTYH2, SCO2, GABRG3, CETP, GABRA3,
GABRB1, GABRG2, ANO4, GABRA4, CYP7B1, SURF1, PLG, SCO1, GABRQ, ANXA2, TTYH3, COX16, TUBB2B, BEST3, LCN1, BEST2, GABRB2, ANO2, COX19, TUBB2A, SLC22A17, GABRA1, GABRB3, ANO6, COX6B1,
COX11, CLCA4, HELZ2, ANO10, GABRA5, CREBBP, LCN12, APOB, ANO9, NCOA1
